Organism: Homo sapiens
Source: Enrichr library lncHUB lncRNA Co-Expression
Set type: genes whose expression correlates most with the named gene across public RNA-seq samples
Resource: https://amp.pharm.mssm.edu/lnchub/

Genes (100):
ABHD8, AGBL5, ALKBH6, ARIH2OS, ARL16, ARL2, ATP5MG, ATP5MJ, ATP6V1F, ATRAID, BACC1, BANF1, BCL7C, BEND5, BOLA1, C10orf143, C4orf50, CALML3, CCDC106, CCDC142, CHCHD5, CIB2, COX5B, COX6B1, COX7A1,
CTF1, DGUOK, DNAJC30, DOK5, DPM3, ENKD1, FAM163A, FAM89B, FASTK, FBXL15, FIBP, FUZ, GREP1, HCFC1R1, HIGD2A, HIKESHI, HOXC5, IFI27L2, INO80B-WBP1, LIN37, LIN7B, LRTM2, MDP1, MMD, MOSPD3,
MRPL33, MRPL53, MRPS21, NAA38, NAT14, NBDY, NDUFA1, NDUFA3, NDUFB1, NDUFB7, NDUFS8, NEDD8, NEDD8-MDP1, NEURL2, NUPR2, OR7G3, OST4, OXLD1, PET100, PEX39, PFN4, PHOX2A, PINLYP, POLR2I, POLR2J,
PSMB11, PTRHD1, REX1BD, RNASEK, RNASEK-C17orf49, SH2D7, SVBP, TBCB, TCEA2, TGFBR3L, THTPA, TLX2, TMA7, TMEM42, TMUB1, TRAPPC1, TZMP1, U2AF1L4, UBL5, VCF2, WDR83, WDR83OS, YPEL3, ZNF580, ZNRD2

Gene list: LINC01381
